Organism: Homo sapiens
Source: miEAA, NPInter mature

microRNAs (5):
hsa-miR-6866-3p, hsa-miR-423-5p, hsa-miR-188-3p, hsa-miR-384, hsa-miR-338-3p

microRNA set: RBBP5
